Organism: Homo sapiens
Source: Enrichr library DSigDB
Set type: genes related to a drug: targets, kinase assay hits, perturbation signatures and literature links
Resource: http://tanlab.ucdenver.edu/DSigDB/DSigDBv1.0/

Genes (15):
- GLS (glutaminase)
- CTDSP1 (CTD small phosphatase 1)
- CHRM1 (cholinergic receptor muscarinic 1)
- BAZ2B (bromodomain adjacent to zinc finger domain 2B)
- SLC22A8 (solute carrier family 22 member 8)
- SLC22A6 (solute carrier family 22 member 6)
- CYP3A4 (cytochrome P450 family 3 subfamily A member 4)
- ABCB11 (ATP binding cassette subfamily B member 11)
- MAPT (microtubule associated protein tau)
- PRMT1 (protein arginine methyltransferase 1)
- EHMT2 (euchromatic histone lysine methyltransferase 2)
- VDR (vitamin D receptor)
- ARNT (aryl hydrocarbon receptor nuclear translocator)
- TACC3 (transforming acidic coiled-coil containing protein 3)
- PLK1 (polo like kinase 1)

Gene list: Cefaclor monohydrate CTD 00005604
